Organism: Sus scrofa
Source: Gene Ontology annotations
Aspect: biological process
Evidence codes: IEA electronic annotation; ISS sequence or structural similarity

Genes annotated directly (1):
- VIL1 (villin 1): involved in, IEA; ISS

Further genes annotated to more specific terms (21):
- AP1AR (adaptor related protein complex 1 associated regulatory protein)
- ARFIP1 (ADP ribosylation factor interacting protein 1)
- ARPIN
- BRK1
- CARMIL1 (capping protein regulator and myosin 1 linker 1)
- CARMIL3 (capping protein regulator and myosin 1 linker 3)
- CORO1A (coronin 1A)
- CTNNA2 (catenin alpha 2)
- CYFIP1 (cytoplasmic FMR1 interacting protein 1)
- DNAI3 (dynein axonemal intermediate chain 3)
- FCHSD2 (FCH and double SH3 domains 2)
- GMFB (glia maturation factor beta)
- HIP1R (huntingtin interacting protein 1 related)
- LOC110256054
- NCKAP1 (NCK associated protein 1)
- RNH1 (ribonuclease/angiogenin inhibitor 1)
- SCIN (scinderin)
- WASF1 (WASP family member 1)
- WASF2 (WASP family member 2)
- WASF3 (WASP family member 3)
- WHAMM

GO term: regulation of actin nucleation
Any process that modulates the frequency, rate or extent of actin nucleation, the initial step in the formation of an actin filament in which actin monomers combine to form a new filament.
Identifier: GO:0051125
Parent terms: is a regulation of actin filament organization
Regulates: regulates actin nucleation
Child terms with annotated genes: regulation of Arp2/3 complex-mediated actin nucleation (17); negative regulation of actin nucleation (6); positive regulation of actin nucleation (10)
